Relations of Saccharomyces cerevisiae MRPL28 in curated interaction databases, through Pathway Commons

MRPL28 interacts with ACO1 (IntAct) [PMID 22034500]; ADH2 (IntAct) [PMID 22034500]; ADH3 (IntAct) [PMID 22034500]; BAT1 (IntAct) [PMID 22034500]; BAT2 (IntAct) [PMID 22034500]; CCR4 (BioGRID) [PMID 29158339]; COX20 (BioGRID) [PMID 27550809]; ENO1 (IntAct) [PMID 22034500]; FAS1 (IntAct) [PMID 16429126]; HEM1 (IntAct) [PMID 22034500]; IDH1 (IntAct) [PMID 22034500]; IDH2 (IntAct) [PMID 22034500]; LEU1 (IntAct) [PMID 22034500]; MDH1 (IntAct) [PMID 22034500]; MRM1 (IntAct) [PMID 16429126, 22034500]; MRP1 (IntAct) [PMID 22034500]; MRPL1 (IntAct) [PMID 16429126]; MRPL10 (IntAct/BioGRID) [PMID 11805826, 16429126, 16554755, 24675956]; MRPL13 (IntAct) [PMID 16429126, 24675956]; MRPL15 (IntAct) [PMID 16429126, 22034500, 24675956]; MRPL16 (IntAct/BioGRID) [PMID 11805826, 16429126, 24675956]; MRPL17 (IntAct/BioGRID) [PMID 16429126, 16554755, 22034500, 24675956]; MRPL20 (IntAct) [PMID 16429126, 24675956]; MRPL22 (IntAct) [PMID 16429126, 24675956]; MRPL23 (IntAct) [PMID 16429126, 22034500, 24675956].
MRPL28 interacts with MRPL24 (IntAct) [PMID 16429126, 24675956]; MRPL27 (IntAct) [PMID 16429126, 24675956]; MRPL3 (IntAct) [PMID 16429126, 22034500, 24675956]; MRPL32 (IntAct) [PMID 16554755, 24675956]; MRPL33 (IntAct) [PMID 24675956]; MRPL35 (IntAct/BioGRID) [PMID 16429126, 16554755, 22034500, 24675956]; MRPL36 (IntAct) [PMID 16429126, 24675956]; MRPL38 (IntAct) [PMID 24675956]; MRPL39 (IntAct) [PMID 16429126, 24675956]; MRPL4 (IntAct) [PMID 16429126, 24675956]; MRPL40 (IntAct) [PMID 24675956]; MRPL44 (IntAct) [PMID 16429126]; MRPL49 (IntAct) [PMID 22034500, 24675956]; MRPL50 (IntAct) [PMID 24675956]; MRPL51 (IntAct) [PMID 16429126, 22034500, 24675956]; MRPL9 (IntAct/BioGRID) [PMID 11805826, 16429126, 24675956]; MRPS35 (IntAct) [PMID 22034500]; MRPS9 (IntAct) [PMID 22034500]; NAB2 (BioGRID) [PMID 19840948]; PGK1 (IntAct) [PMID 22034500]; PWP1 (IntAct) [PMID 16429126]; RPL13A (IntAct) [PMID 22034500]; RPL32 (IntAct) [PMID 22034500]; RPS5 (IntAct) [PMID 22034500]; RRP12 (IntAct) [PMID 16429126].
MRPL28 interacts with SDH1 (IntAct) [PMID 22034500]; SHQ1 (IntAct) [PMID 16429126]; SSA1 (IntAct) [PMID 19536198]; SSA2 (IntAct) [PMID 22034500]; TIF1 (IntAct) [PMID 22034500]; TPI1 (IntAct) [PMID 22034500]; TPS2 (IntAct) [PMID 16429126]; TYW1 (IntAct) [PMID 16429126]; UTP20 (IntAct) [PMID 16429126]; XRN1 (IntAct) [PMID 16429126].
MRPL28 is in a complex with MRPL1 (IntAct) [PMID 14681455, 25609543, 28154081]; MRPL10 (IntAct) [PMID 14681455, 25609543, 28154081]; MRPL11 (IntAct) [PMID 14681455, 25609543, 28154081]; MRPL13 (IntAct) [PMID 14681455, 25609543, 28154081]; MRPL15 (IntAct) [PMID 14681455, 25609543, 28154081]; MRPL16 (IntAct) [PMID 14681455, 25609543, 28154081]; MRPL17 (IntAct) [PMID 14681455, 25609543, 28154081]; MRPL19 (IntAct) [PMID 14681455, 25609543, 28154081]; MRPL20 (IntAct) [PMID 14681455, 25609543, 28154081]; MRPL22 (IntAct) [PMID 14681455, 25609543, 28154081]; MRPL23 (IntAct) [PMID 14681455, 25609543, 28154081]; MRPL24 (IntAct) [PMID 14681455, 25609543, 28154081]; MRPL27 (IntAct) [PMID 14681455, 25609543, 28154081]; MRPL3 (IntAct) [PMID 14681455, 25609543, 28154081]; MRPL32 (IntAct) [PMID 14681455, 25609543, 28154081]; MRPL33 (IntAct) [PMID 14681455, 25609543, 28154081]; MRPL35 (IntAct) [PMID 14681455, 25609543, 28154081]; MRPL36 (IntAct) [PMID 14681455, 25609543, 28154081]; MRPL37 (IntAct) [PMID 14681455, 25609543, 28154081]; MRPL38 (IntAct) [PMID 14681455, 25609543, 28154081]; MRPL39 (IntAct) [PMID 14681455, 25609543, 28154081]; MRPL4 (IntAct) [PMID 14681455, 25609543, 28154081]; MRPL40 (IntAct) [PMID 14681455, 25609543, 28154081]; MRPL44 (IntAct) [PMID 14681455, 25609543, 28154081]; MRPL49 (IntAct) [PMID 14681455, 25609543, 28154081].
MRPL28 is in a complex with MRPL50 (IntAct) [PMID 14681455, 25609543, 28154081]; MRPL51 (IntAct) [PMID 14681455, 25609543, 28154081]; MRPL9 (IntAct) [PMID 14681455, 25609543, 28154081].